Organism: Homo sapiens
Source: Gene Ontology annotations
Aspect: biological process
Evidence codes: IBA biological aspect of ancestor; IEA electronic annotation

Genes annotated directly (3):
- TCAF2 (TRPM8 channel associated factor 2): involved in, IBA
- TCAF2C (TRPM8 channel associated factor 2C): involved in, IBA
- ITGB1BP1 (integrin subunit beta 1 binding protein 1): involved in, IEA

Further genes annotated to more specific terms (27):
- KCNB1 (potassium voltage-gated channel subfamily B member 1)
- CHP1 (calcineurin like EF-hand protein 1)
- FYN (FYN proto-oncogene, Src family tyrosine kinase)
- MIEF1 (mitochondrial elongation factor 1)
- MTCL1 (microtubule crosslinking factor 1)
- TCAF1 (TRPM8 channel associated factor 1)
- PDZK1 (PDZ domain containing 1)
- DMTN (dematin actin binding protein)
- C2CD5 (C2 calcium dependent domain containing 5)
- MIEF2 (mitochondrial elongation factor 2)
- AKT2 (AKT serine/threonine kinase 2)
- GDI1 (GDP dissociation inhibitor 1)
- HPCA (hippocalcin)
- CEMIP (cell migration inducing hyaluronidase 1)
- ERBB2 (erb-b2 receptor tyrosine kinase 2)
- CIB1 (calcium and integrin binding 1)
- PAK1 (p21 (RAC1) activated kinase 1)
- USP17L2 (ubiquitin specific peptidase 17 like family member 2)
- STOM (stomatin)
- PRNP (prion protein (Kanno blood group))
- A0ABJ7H8I7
- INPP5K (inositol polyphosphate-5-phosphatase K)
- ITGB2 (integrin subunit beta 2)
- ITGAM (integrin subunit alpha M)
- ANK3 (ankyrin 3)
- KCNE1 (potassium voltage-gated channel subfamily E regulatory subunit 1)
- HRAS (HRas proto-oncogene, GTPase)

GO term: regulation of protein targeting to membrane
Any process that modulates the frequency, rate or extent of the process of directing proteins towards a membrane, usually using signals contained within the protein.
Identifier: GO:0090313
Parent terms: is a regulation of cellular localization; is a regulation of protein targeting
Regulates: regulates protein targeting to membrane
Child terms with annotated genes: positive regulation of protein targeting to membrane (25); negative regulation of protein targeting to membrane (6)
